PMC2440797-pone.0002583.s002.xls-Supplementary Table 2-List Of The Target Genes Containing Coding Microsatellite Sequences And Up Regulated Following UPF1 Silencing In HCT116
Homo sapiens, Enrichr library Rummagene signatures

Study: PMC2440797
Set type: gene sets mined from supplementary tables of open-access papers
Resource: https://rummagene.com/

Labelled up (323):
OVGP1, TRPM7, MINDY3, PTTG1IP, NUB1, SLC35F5, RAB40C, RB1CC1, RMP64, TMEM39A, ZC3H11B, GLS, RBL2, DDX17, MBD6, VEZT, RAE1, RPGR, CTSA, WDR55, NF1, ECHDC1, ZC3H8, AKAP7, CDC40,
TMEM182, VPS50, HBS1L, GPR158, CDK20, FNTB, RASA1, RARS2, ZCCHC4, PRKACB, BTN2A3P, ESCO1, MEAK7, ACTR6, TASOR, THOC1, PARN, ELP3, SLF1, AGK, GPBP1L1, MB21D2, UGCG, CAB39L, PSD3,
MFN2, LARP4B, ATM, INTU, ANGEL2, CSNK1G3, ALG6, CTSD, ARFGAP2, GPBP1, PRMT2, NRDE2, HELZ, ZNF7, ZEB1, TNPO3, DENND4A, SLC35A5, NOP58, ORC2, RALGPS1, G3BP2, CCDC88A, DPY19L4, PAFAH1B1,
ALCAM, MBOAT2, MTRFR, VPS41, DMXL1, FEM1C, TIMM44, ZNF12, PPWD1, SENP6, PRKAG1, MBD4, RPL32, MED23, NR4A2, DENND5A, TEX9, TRMT13, KIF15, P3H1, BTN2A2, PPT1, SETD7, ARV1, PSEN1,
HDAC11, COPS2, TUT4, VCAN, TAPT1, TNFRSF12A, HIPK3, HTR7, GLYR1, SOS2, STK38, CPNE3, STX16, LVRN, REV3L, USP47, P4HTM, ORC6, CEP44, TTC17, SENP1, GNPNAT1, TBC1D23, AHI1, NAA35,
ATE1, ZFAND4, ADAM10, WWC2, SLC23A2, IFRD1, BBOF1, CEP20, KYAT1, RSRP1, TMEM260, CCDC137, KIFAP3, IBTK, CLASP2, SLC71A1, TTC3, PARPBP, TAF1D, ZMYM5, L3MBTL3, AGPAT4, MTMR9, SMG1, IFT88,
PPP1CC, LCLAT1, NEMP1, FBXO21, ERI1, ZC3H7A, SLC33A1, MAP3K4, SNX29, CAAP1, PHTF2, PABPC4, PANK2, ZKSCAN5, EFHC1, USP1, METTL16, RUFY1, SNX10, UPF2, SIPA1L3, KMT2C, CCDC146, GPCPD1, IL6ST,
IKBKB, PPM1B, THOC2, RFC3, TMA16, CDC23, TGFBR2, ADM, GNPDA2, NUP42, VPS13A, TM9SF3, MSH3, RNF10, DMTF1, DENND6A, JMJD1C, USP8, SLC3A2, CEPT1, GOLT1B, DDX42, UTP14C, RIOK3, TTC14,
ACOX3, INPP4B, VPS13B, BTAF1, USPL1, CUL5, TRAF3, COG6, SF3B1, TFE3, MRE11, TAF1B, LARP7, CAPZA2, SPG7, MTHFSD, PLK2, PCNX1, HNRNPH1, SDAD1, TMEM91, DMXL2, ARID2, PPP2R3C, DEDD2,
CDCP2, SLC9B2, NT5C2, PPAT, FANCB, CCDC47, DNAJB2, KMT2E, ABL2, RBM39, FAM76B, ROCK1, SYNJ1, EPHA4, DLD, OSBPL3, WDR19, UTP14A, MED13, NR3C1, RSRC2, TTC33, MFN1, ZC3H11A, ZBTB35,
COL12A1, NUP153, MGAT5, ALG12, GXYLT1, CDK13, SMAP1, MYOF, SMCHD1, CEP164, TSR2, TM9SF4, RBM48, RIF1, MYSM1, KTN1, COP1, CHURC1-FNTB, MINDY2, RGS2, TMEM161B, UPF3B, BTN2A1, NAA25, TRAPPC10,
USP34, TFPI, CLCN3, BFAR, PPP1R21, ARL13B, ZWILCH, MOK, RANBP2, FAM13B, CIAO3, THUMPD2, PIGB, ICE2, PHF14, NELFCD, DDX50, ARHGAP42, DST, KRCC1, MAN1A2, NAA15, NCOR1, GNAI2, LRPPRC,
BIRC6, LIAS, ULK4, EXD2, UBR4, AP1M1, PLAU, ZCCHC10, SLC39A8, XPO1, GOLGB1, FKTN, U2AF1L4, WASHC4, ATG2B, BRPF1, BLTP1, SPOUT1, VCP, SNX29P2, VPS54, SHPRH, XYLT2
